Organism: Xenopus laevis
Source: Alliance of Genome Resources disease annotations
Evidence codes: IEA electronic annotation

Associated genes (2):
- slc44a4.L (solute carrier family 44 member 4 L homeolog): implicated via orthology, IEA based on SLC44A4 (Hsa)
- slc44a4.S (solute carrier family 44 member 4 S homeolog): implicated via orthology, IEA based on SLC44A4 (Hsa)

Disease: autosomal dominant nonsyndromic deafness 72
An autosomal dominant nonsyndromic deafness that has material basis in heterozygous mutation in the SLC44A4 gene on chromosome 6p21.
Identifier: DOID:0080268
Synonyms: autosomal dominant deafness 72; DFNA72; HEARING LOSS, AUTOSOMAL DOMINANT 72; SLC44A4-RELATED CONDITION
Parent terms: is a autosomal dominant nonsyndromic deafness
